nucleosome assembly
Nakaseomyces glabratus CBS 138, Gene Ontology annotations

The aggregation, arrangement and bonding together of a nucleosome, the beadlike structural units of eukaryotic chromatin composed of histones and DNA.

Identifier: GO:0006334
Synonyms: nucleosome modeling
Parent terms: is a nucleosome organization; is a protein-DNA complex assembly; part of chromatin organization
Aspect: biological process
Evidence codes: IEA electronic annotation

Genes annotated directly (3):
- CAGL0G00528g: acts upstream of or within, IEA
- CAGL0L05412g: acts upstream of or within, IEA
- CAGL0M02783g: acts upstream of or within, IEA
